Phenotype: chemical compound accumulation: decreased (phosphatidylglycerol)
Species: Saccharomyces cerevisiae S288C
Database: Saccharomyces Genome Database phenotype annotations
Parent terms: is a chemical compound accumulation: decreased

Genes whose perturbation gives this phenotype (1):
- UIP4 (Uip4p): null, classical genetics, log, reduced levels of phosphatidylglycerol, a membrane lipid, in the null mutant in logarithmic phase ce PMID:41757620
